central element (GO:0000801)
Homo sapiens, miEAA, GO Annotations indirect mature

microRNAs (4):
hsa-miR-122-5p hsa-miR-124-3p hsa-miR-26a-2-3p hsa-miR-96-5p
